# ZBTB33 A549 HG19

Organism: Homo sapiens
Source: ChEA3, ENCODE ChIP-seq library
Content: genes bound by the factor in one ENCODE ChIP-seq experiment

Putative targets (2061):
GINS3, R3HCC1, IPO7, USP36, COPE, NUP54, NQO1, AFG3L1P, ZBTB11, LINC00467, CDK4, DHPS, EID2B, PKIG, MTG2, MITD1, ZBTB6, GALK2, RNPC3, PRPF6, EEF1E1, RNF34, GRB2, ZNF136, NUDT9,
GOLGA3, DHX40, NCOA4, SLX9, MIR4470, ECD, RAD9B, DCAKD, AATF, FSIP1, ATP6V1H, KPNA2, DYNC2I1, DARS1, SH3GL1, ZNF398, CLPB, HIF1AN, HINT1, CHUK, PMVK, MRPS23, STX16-NPEPL1, ZNF554, MAPK7,
SRSF11, COQ3, PCM1, SFSWAP, API5, IL4I1, OVCA2, SNRPB, HIBADH, ASB6, TRMT11, CDC26, STRADA, ZNF444, SNRNP27, CDC27, NUP107, SVIP, MIR3178, SNHG20, PSMA6, GINS4, RPL26, STX16, PRCC,
ANKRD49, B3GAT3, SSR4, ALYREF, NUP35, SNRPA, LINS1, ATPSCKMT, ZNF302, PDCL, CHIC2, HSBP1, ASNSD1, DPP8, DUS1L, CENPA, GFM1, NDUFS4, TIMM22, NMT1, DIS3L2, ATPAF2, RPL9, GEMIN7, PA2G4,
INTS6, ALOXE3, TAF2, CHSY1, TRIM52, ERCC4, MRPS14, CUEDC2, PBRM1, GOSR2, UBXN6, AP4B1, EMC3, CENPB, RPL7, BTF3, PMF1-BGLAP, ZNF23, CBLL1, TLCD1, TOMM5, TMEM43, DHX33, TCEANC2, ZZEF1,
SNRPG, NOP14, CES2, STK25, TYW1, TFPT, NAA35, NKTR, ZNF646, NOSIP, CALM1, CENPO, NKIRAS2, CLK1, U2SURP, PDCD2L, MRPL38, RBM43, EDC4, KDM3B, IFT56, SETDB1, ANKRD54, ELP3, SUCLG1,
MTHFR, ING4, PIN4, ABT1, RPH3AL, PPP1R12B, CENPC, H2BC11, PIH1D1, NUDCD1, ATP1A1-AS1, MPDU1, CTNS, FBXO24, PARP2, ACTG1, CDCA5, SRSF5, GTF2A1, DNAJC25-GNG10, GAN, ZSCAN32, NDUFA1, VAC14, PPP1R37,
EIF1AD, ATG4B, ARL8B, MAPK14, NAGK, PSMD4, TSPAN4, ZNF614, LRRC46, SPRYD4, TGFBR2, TYW5, RPL13AP5, INTS13, RRP8, ABCA15P, NECAP1, AXDND1, SUMF2, ACOT8, IER3IP1, EDEM3, POLR1F, BTG1, RUVBL2,
IER3, PTPMT1, SIRT5, JPX, ABCF2, TRAF3IP2-AS1, HNRNPLL, LDHB, NCAPG, RAD50, DRAP1, UQCC1, XRN2, ZNF276, LUC7L3, PRR14L, TDG, SLC35B4, DSE, CYP51A1, COMMD1, STOML2, EEF1AKMT2, ZNF354C, UPF3B,
PRMT5, DCLRE1B, MED22, GMFB, CSTF3, SPC25, METTL2A, G6PC3, PSMD10, SPHK2, MCM8, PEX12, EP400, SEC61B, SUV39H2, ZC3H10, AP3B1, TUBD1, CYRIB, SRRM1, HMG20A, DRG2, SAT1, TRIAP1, INPP5K,
NOP2, KLHL20, BAX, LONP1, SNRNP35, COIL, CCDC47, HNRNPM, TMPO, ERLEC1, OFD1, RPS6, SLC45A4, CREBZF, TMEM69, FASTKD2, NME1, SERBP1, SMARCD2, RPL19, SMC1B, MRPL53, HUS1, ABRAXAS2, ATG4C,
KPNA6, BPGM, VMP1, WBP11, ERF, TTC31, H2AC25, DDX21, PEX3, PPIA, PACS2, TMED10, DPP3, POLR2M, WDR24, BZW1, WRNIP1, NFAT5, CHFR, GORAB, ADNP2, GOLGA1, RPL22, COQ2, SLC35E3,
CDC6, PSMB7, CIAO2B, ATAD5, ZC3H6, NUP85, UNC50, TTC28, SEC14L1, OGA, FRG1BP, HNRNPH3, TTLL11, RBPJ, AKT1S1, PBK, KIAA0753, STK16, MED4, GOT2, DARS2, CLTC, U2AF1L4, PRPF4, APH1A,
MAD2L1BP, MRPS12, FRG1, POLR2A, PAK1IP1, PDE6D, TMEM18, PGBD4, ABCA3, DYNLRB2, TRIB1, POP7, MRPL19, RMND1, TBC1D22A, POLR2C, RPL7A, COPS3, DCP1A, MAP3K7, CSKMT, ZNF473, DZIP3, TOMM6, ENOPH1,
ZFYVE27, PEBP1, CNTROB, TMEM41A, TSN, LRCH4, RNU6ATAC, MAP2K2, SPTY2D1, RNF123, TTC14, ZNF629, ZNF286A, TRA2A, CPSF2, SNRPA1, RPP14, PPIEL, ZKSCAN5, MTERF1, CFAP53, SNRPE, CCDC137, ISG20, PPP5C,
PGS1, LYRM7, DYNC1I2, TRIM65, ACBD6, LSM6, CDC25B, C1QBP, COMMD9, ZNF668, SDAD1, INTS4, CDKL3, RPL41, ERCC1, CEP120, AUP1, TOMM22, RPS2, TOB2, NSRP1, WDR59, HMOX2, SLC38A6, PNPT1,
STXBP4, PTP4A1, PHF23, NOL7, SLC39A9, MAU2, PAN2, TMEM80, NCOR1, ATP6V1G1, ZC3H15, H2AJ, BRD8, ANG, PPP6C, CDC123, NOL10, FDPS, H2BC6, ZNF513, H2BC10, EIF4E2, USP4, ATL3, CCDC142,
HELLS, CREBL2, CRBN, PGAM5, RPS3A, DEAF1, FBF1, ETFDH, ZNF420, SUPT7L, TERC, DCTN1, ECHS1, ZDHHC7, PIP5K1A, AEBP2, NOCT, PIGB, RAD52, MDP1, CDKAL1, SNORD60, NDUFB7, DCAF6, EIF2S1,
MRPL44, CFAP70, PRTG, TMEM107, PSMD11, HPS5, ZBTB25, ICMT, BRAP, GABPB2, ZNRD2, WDR89, FAM149B1, TUBGCP6, SLC25A4, ZNF33B, NKAPP1, NME1-NME2, H2AX, ZNF551, PPP2R3C, TMED7, TMEM60, PAFAH2, CCND1,
ZNF34, RPL6, CRLS1, GLB1L, ECI1, FEN1, ALG2, HMGXB3, ZSCAN22, ZNF829, RBM17, CIAO3, SYNRG, COQ5, H2BC17, PIGC, TOMM20, ALDH3A2, LTV1, ILF2, RPSA, TSLIG3A, KDM5A, NKAP, RPL26L1,
TEFM, PPAN-P2RY11, ALDH16A1, ANKZF1, SMG7-AS1, WDR31, CBX8, SYMPK, SNX17, ATR, MBD3, MRPS18C, RPL37, RBM14-RBM4, RARS1, MRPL33, YY1, RPS11, HERC1, ARHGDIA, RBL2, NSUN3, RAB2B, MRTO4, CDC20,
MRPL40, RPL22L1, E4F1, CAMTA2, RPS27, MDH1, CHM, DKK1, EMD, ANAPC11, POLR1H, WWOX, GPALPP1, PDCL3, COPS6, DHX37, NSMCE2, TMEM208, HAX1, MYSM1, CEP63, GFM2, TMEM143, TMED2, EEF2K,
RBM4, NACA, RPS27L, USP21, DNAJC14, GTPBP2, YBEY, RPS23, ZNF346, TRIM41, PPIB, DNAJC16, WDR4, RAB35, EMC4, MLX, VPS72, ZNF839, SRRM3, THG1L, RAB5B, ZNF559-ZNF177, EIF2D, DRG1, SRSF1,
SNAPC5, UGGT1, RBL1, PTPN1, MED29, CNST, GSTCD, GABPB1, PCYT1A, MCRS1, OPA1, TERF2IP, TM9SF1, RSRC2, MRPS28, TMEM127, NEMF, MICOS10, RRAGA, SPNS1, TRAPPC2, MED18, SMG9, ZMAT2, WDR77,
SYP, ZNF268, RPL23A, STX8, FNTB, METTL18, ADAT1, LRRC27, ATF7, SMARCD1, DZANK1, CENPK, TAB3, REPIN1, RPLP1, UBE3B, RPL13A, DBR1, UNC45A, TMSB10, VTRNA1-3, HSPA4L, EXD3, ZNF584, MYL6,
RELCH, TAF12, ATXN3, EIF2B4, POC1B, PCMTD1, CLNS1A, CFL1, STAT1, KAT6A, ASH2L, OTUD7B, NOC3L, NCSTN, CDC16, ATF1, AJUBA, MBTPS1, LINC01530, RNASEH1, DDX11, TRIM25, MBD5, PXMP2, TP53,
COXFA4, NGDN, EIF5B, PDE12, UBB, KARS1, MIR3175, MRPS33, CRLF3, CLCN7, ZNF773, RPL12, IKBKG, TOX4, KRT8, NSL1, GIN1, LAS1L, ZCCHC3, BUD31, RAB11A, ZNF165, PDF, GTF3C3, RAB30,
NANP, RBM25, GSS, WDR48, TBL3, TIMM10B, ALG10, ZWILCH, MTIF2, NOL11, ZNF227, UNK, MIR423, SAE1, FBXW5, NAGPA, APEX1, RPS26, RPLP2, MTHFD2L, CHMP1A, CCT3, EIF3D, IFT46, PPCDC,
CCDC43, TUFM, SSRP1, ZNF546, MAP2K5, VTI1B, YIF1B, BRIX1, TUBGCP5, TIMMDC1, UQCRQ, RFC5, MRPL30, TSNAX, DHX38, CAPNS1, TMEM168, BMS1, ERH, RICTOR, PPRC1, PHB2, INTS5, DHX8, MRPS25,
WTAP, CD68, AKAP8L, ZNF3, DNAJC9, TMEM186, FANCL, POLE, PRPSAP1, CDK5RAP1, ZNF582, CENPU, MOB1A, GALE, JMJD8, TRUB2, PPP1R2, GAS5, TATDN3, INTS12, TIGD1, HEATR5A, PSMD3, SSBP1, WDR6,
RPL27, FLAD1, IKZF5, MUS81, NFYB, PHB1, ZNF850, TARDBP, RPL31, IMP3, GNL3, GATC, RPS12, COPB1, SCYL3, NUP133, POLR3A, FTO, ZNF790, EFTUD2, GAPDH, RALBP1, PNISR, COQ4, IFT140,
CCNJ, ANKRD40, ADO, EIF3L, RARB, ZNF335, DDX51, SLC15A4, WBP4, CGRRF1, NPRL3, RNF135, MEGF8, PMF1, GFER, LSG1, LONP2, NPLOC4, RGL2, CHMP6, TMEM147, PSMB6, NDUFA13, RAF1, RPL5,
COQ9, INO80B-WBP1, ZNF223, MRM1, SRP68, MDM4, ID1, VIRMA, CAMSAP2, CPSF4, EMC8, TMEM116, YOD1, ENY2, MYEF2, POLD3, KIF9, PDAP1, TSNAX-DISC1, GNRHR2, POLR2H, PSME3, KIN, AMDHD2, NLE1,
ZFPL1, TAF11, CFAP43, RAB5C, STYXL1, LAMTOR5, USP5, RPL35, CLCN6, FANCC, SUDS3, ZCWPW1, MIR1539, ZFAND2A, UBALD1, TNFAIP1, MRPL49, TCHP, CCT6B, NSUN7, CACYBP, NKIRAS1, ZCCHC8, RRM1, ECH1,
TRMT112, SLC33A1, UCHL5, KIAA1191, IER5L, KANSL3, PDRG1, SCAF1, ZNF416, CSTF2T, TARS2, SSNA1, KDM4C, SIRT4, COX4I1, KNTC1, GET4, MRPL10, RNASEH1-DT, GGA1, TMEM198B, INTS2, POLR3F, TIMM17A, TXNDC9,
LAMTOR2, ZSCAN25, CEP89, DSTYK, VPS33B, HBP1, TIGD7, SP2, WDR36, ADAT2, NMB, FAM114A2, PDS5A, NIF3L1, WDR27, ARFIP2, GSTA4, COX16, JMJD4, NICN1, PTRH2, RPL10A, CSDE1, PRMT1, ZNF414,
ZSCAN12, POP4, KRIT1, KIAA0586, TEX9, TAMM41, AFG2B, RPS9, HSPA9, SMARCAD1, DIDO1, DMTF1, MPV17, DCAF17, MRM3, DNAJA3, AP1G1, DDX55, MRPS22, SNHG15, INTS10, NGRN, TRMT61B, SCAMP1, NAPEPLD,
RIF1, REXO4, ANAPC4, TFRC, RPL23, MIR611, TUT1, AURKA, CCT5, CSTF1, CCNT2, MICU3, EIF1, ARL6IP1, MTF2, H4C13, EIPR1, SRSF10, HOOK2, ATF6, GTF2B, GARS1, TRIM37, UGT2B11, H3C13,
DNAJC11, DNTTIP2, UGP2, HELQ, FANCG, UEVLD, CNP, MIR663A, NDUFA12, NDUFB1, NRBF2, TSC2, ZNF331, MARS1, NUDT19, TBC1D23, DNAAF5, NUMA1, EXOSC4, GLA, ZNF79, ORC5, SLC25A11, HIPK1, SIPA1L3,
EME1, NAA38, MRPL48, H4C11, SRSF7, PYROXD1, ARFGAP2, MDC1, TEAD1, CEP350, TBP, PHF5A, MTFR1L, DLX1, MAPK8IP3, WASHC3, SLC4A2, NR2C1, NUFIP2, BUD13, RWDD1, AMN1, LRSAM1, NDUFA3, AGBL3,
RAPGEF6, RPS15, H4C3, SLC38A12, TUT7, TOP3A, ING3, SART1, NUMB, RPL36A-HNRNPH2, TERF2, KRTCAP2, ZNF394, TARS1, SLC25A51, PUM3, MRTFB, FANCD2, PKN2, HDAC10, IRF9, RNASE4, CPSF3, MIR658, ZNF408,
ANKRD13C-DT, KDM1A, CCNC, LRRC47, RPPH1, RAD23B, ZNF155, VANGL2, CWF19L1, FITM2, PCBP2, RNF113A, RAD51C, THAP10, SRRT, DHX29, KAT7, CHAF1A, DNAJC7, ANKRD1, SLC12A2-DT, EIF4H, IPO4, LSM14A, POLR2E,
EPN1, ZNHIT6, CCDC121, DMAC2, PRKAG1, NOC4L, RACK1, BUB1B, MTMR9, SNHG9, COA5, SMIM26, TRAF6, SOWAHC, MRPL20, PIGL, PPP1CB, GLOD4, CHCHD4, UBXN1, KPTN, DPP9, LRRC40, ZNF696, ZNF770,
CCAR2, ZNF384, SEC63, ZNF461, CEP290, TAF1B, PYGO2, DDHD2, ZW10, ZNF605, FAU, IGHMBP2, TM2D3, DNAJC27, SRSF4, MINK1, ZNF75A, DDX23, APRT, CCT7, ICE2, ANAPC2, TCTN1, ZNF425, H2AC20,
BANF1, MAGOHB, BAG5, LMAN2, ACP2, DTWD1, FRMD8, EEF1A1, TVP23B, ALKBH3, ATP6V1D, HGS, WDR33, WASHC5, EXOSC6, TBCB, SF3A2, ZNF30, GMPPA, ZCCHC9, RRS1, KIF20A, COMMD4, RACGAP1, TMED7-TICAM2,
TMEM209, S100PBP, ZRANB2, MTG1, SMARCA5, SLC35A5, TBL1X, NDUFB6, TADA3, SELENOT, EXOSC10, KBTBD4, RCC1, BDNF-AS, CIP2A, HEXA, TXNDC17, WASHC4, LRRC49, GBA1, RFX1, FAM161B, HNRNPDL, PDCD6, UGDH,
EEF1G, HNRNPA0, SREK1IP1, HAGH, BOD1L1, ATG9A, FBXL9P, VTI1A, SCO1, CAB39, YTHDF2, RPL8, AMOTL2, KHDC4, ARL16, RNF167, ACTR3, MTMR8, ERGIC2, IQCH, POC1B-GALNT4, PPP1R42, SCAF11, EIF1B-AS1, ESS2,
RETSAT, NDUFA9, TMEM160, CIAO2A, ZNF786, EIF5A, RAD54L, PLD3, BCLAF1, KBTBD6, SLC30A6, ZNF17, ATG4A, RPS24, RNU4ATAC, GCLC, HNRNPH2, ARF6, TGFB1, SCAMP5, ZNF112, RAMAC, RAD1, LIN37, RND3,
ANKRD26, PFN1, SYCE2, H4C8, GTF3C2, NUDT5, NEAT1, CLP1, PLEKHM3, SLU7, MRPL35, DUS2, TFAP4, EIF1B, CIPC, ZNF2, MARCHF7, PPIL1, TCERG1, NFX1, CTU1, CNTD1, PPAN, GPBP1, SKA3,
ZFYVE1, COPS7A, BTD, ACTN4, EIF2B1, SNHG8, TIMM9, DDX46, GNPTG, RPGR, VRK1, ASPH, YIPF2, TLE3, H4C12, PHAX, ZNF345, ANKFY1, ZZZ3, TRPC4AP, MED23, SAP30BP, CDC5L, ELOC, FAM133B,
TNPO3, VPS28, FUBP1, AP5M1, ERLIN1, PNN, MRPL1, IMPDH2, ZNF879, RPL24, RSBN1, TRMT6, GEMIN5, ACCS, COPS4, IDH3G, ZNF707, NCAPG2, RNASEH2C, KLHL18, LARS1, DNAAF11, POU4F1, GSTZ1, EMG1,
ALDOA, COX8A, PIP4K2B, COASY, SNRPB2, TRMT5, MRPL21, COPS9, MFAP3, ALKBH2, INTS9, MBLAC2, THAP1, METTL2B, TMCO1, WDPCP, RPS14, ZNF587, INO80B, PTGR2, ESF1, QRICH1, PPOX, CEP76, RAD51D,
SNHG1, YME1L1, ALG9, PTCD1, IFT38, RIBC2, DVL2, BNIP1, RNF130, TACO1, CAMLG, PSMC5, ERCC5, AGA, RAB18, SMARCAL1, RNF115, DDX19A, HACL1, MRPL11, FNTA, TPD52L2, TMEM183A, UTP25, KIF24,
CHERP, KAT6B, WDR5B, VPS25, STX4, MTHFD1, HEATR1, AIP, ZNF180, PRDX4, RBM28, GADD45B, RPL13, ADSS2, KIF18B, PRKRIP1, WDR11, NUDT2, WDR83OS, G3BP1, KDM3A, DYNC2I2, CENPL, NOL12, PRPF31,
CWC27, KLHL27, SLC39A13, THAP7, RPL34, AURKAIP1, MAD2L1, DPY19L4, STAM2, USP30, SSR1, HILPDA, FKBPL, PWWP2A, NMD3, CNNM2, NAPA, FBN1, EEF1B2, ERLIN2, XPOT, NR1H2, NAT10, ANKRD13C, PRC1,
MRPL45, XRRA1, RBM8A, PABIR1, ABI1, ATRN, ZKSCAN4, MIR4521, CCT4, BABAM2, ARNT2, RNU12, CISD1, SUPV3L1, RPS28, LRRC58, ATG14, SLC25A32, MED16, PRMT7, MRPL45P2, HSPE1, TMBIM6, CCDC80, UBR3,
ZER1, THADA, DPY19L3, MIR320A, ELF3, CHST12, ABCA17P, KCTD5, NMNAT1, ACBD5, RPL10, CYB5D2, IFT80, MRPL22, CREB1, ZNF140, OGT, DTYMK, SNAPC2, TP53RK, SEPTIN10, DMAP1, SMNDC1, MCCC1, YWHAE,
EXOSC5, DCAF8, LIAS, MTREX, LYSMD1, RPL37A, TAF1D, DYRK1B, FAF2, SH2B1, RNU11, EPG5, TSPYL5, C2CD5, CHURC1-FNTB, MOB1B, DENR, RRP15, NOP53, ISY1, ZNF251, SKIC3, GRPEL2, ZNF225, RPTOR,
TCF12, GOLGA4, GPATCH4, POMT2, SEC23IP, RPS16, DDX5, HIBCH, NPTN, ZNF569, ZNF350, CCDC28A, DNAJC25, RBAK, HNRNPH1, CHMP2A, MIR4651, MIR4519, RBSN, JRK, PKM, CCT8, ZNF576, COPS7B, NUP62,
POLR3D, HPD, TMEM106B, SF3A3, TSPYL1, UBE2D2, VDAC3, MCCC2, NOP58, H2AC11, SERPINE1, TTC33, RBM19, ZNF317, TMEM41B, NIP7, OSBP, TBC1D19, IRGQ, SSU72, PMM2, RPL3, POLR3E, ATAD2B, LAMP1,
TMSB4X, NUTF2, MFSD1, IST1, PRP4K, MRPL46, BOLA1, PHTF2, SUGT1, SMG8, CENPBD1P, PALB2, ZNF500, DNAAF10, CKS1B, SPAG16, DUSP1, ULK3, FAM50B, RBM26-AS1, RC3H2, GDI2, KCTD3, SNX5, FADD,
RMRP, MYC, DDX41, H2BC26, USP39, FBXO46, DDX18, OGFOD2, RAD23A, EXOC5, MAK16, NUP214, SUV39H1, PSMG3, SPA17, METTL3, CAB39L, DFFA, PEX11B, SCNM1, LRPPRC, RPL38, MRPS2, ARMC1, WDR35,
TMEM183BP, ERI2, MRPL36, GPATCH8, EPRS1, RBM39, SACM1L, PIBF1, HSPA14, HNRNPAB, SMCR8, PEMT, APTX, CDK5, MAPKBP1, MARCHF8, RBKS, NDUFAF1, EIF3K, RPL28, TRMT1, AGGF1, E2F6, OSBPL11, WDR43,
COX11, DCAF10, PSMD7, MKRN2, WDR44, ATE1, METTL1, VCPIP1, SHARPIN, TSEN54, ZMYND12, ZDHHC6, UPF2, MRPL58, NAT9, SERTAD1, NOA1, EFHC1, SLC25A19, RUVBL1, HASPIN, POLRMT, FEM1B, RABGGTB, AAAS,
H1-10-AS1, SPDL1, ATF2, CCDC90B, UFSP1, VTRNA1-1, DHFR2, EIF4A1, STK38L, RFC3, MYL6B, PPP1R15B, CIDECP1, KBTBD7, MIR1538, COX7A2L, TIPIN, DHRS13, SSBP2, CCDC77, TBX3, RTTN, CCDC9, TPI1P2, MCOLN1,
SEPTIN7, SNHG11, COA3, SLC7A6OS, ERICH6, FASTKD1, THAP7-AS1, CHAMP1, SFXN5, PDSS2, POLR2L, GCA, ZNF575, IDI1, DHDDS, SEC13, HSPA4, CLEC16A, UBOX5, TMEM101, ZNF789, ZNF417, TAF7, ZNF224, NSDHL,
GUSB, HNRNPUL1, MAD1L1, AGL, TROAP, PTRHD1, ACAD10, COPS2, HERPUD2, PTPN4, SUPT5H, GBF1, TSC1, GPS2, VPS33A, SECISBP2, PDE4A, SAP18, SHF, SENP7, MRE11, SMG5, ZFC3H1, GFUS, SPG21,
MRPS7, RBBP5, ZNF579, CAND1, ZFAND5, GLCE, WDR12, WDR70, SEPHS2, CPSF1, POLR1C, UBAP2L, PAF1, WDR73, SRSF2, PLPP6, PAXBP1, IREB2, SLC5A6, IER5, GTF2H1, PSMG3-AS1, TXNL1, SMC1A, PSMD8,
BBS5, SNHG3, VPS29, H3-3B, NOM1, UHRF2, MIS18A, IFT20, P4HA1, SEPSECS, DRC4, ZNF250, CD320, TMEM222, FASTKD4, RPGRIP1L, SLC3A2, OSGEP, HAUS6, RPS6KB1, NDUFA7, MED11, PCBP1-AS1, COG8, CHURC1,
ANAPC1, PELP1, ZNF174, PRPF18, SASS6, KIFBP, HIGD2A, NBAS, NOLC1, WDR75, TBCD, ETF1, CUL2, TSPYL4, REPS1, PSMD9, ZNF599, KLHL11, TPRKB, TMEM102, METAP2, CYB5D1, FGFR1OP2, SNHG7, ITFG2,
KLHL12, TRMT13, COL6A4P1, DCTN5, CCNB1, GNL3L, NEURL2, LTO1, SLC7A11, INKA2, LRP6, CATSPERG, ZSWIM3, RAD9A, APOOL, LRRC59, ZNF581, TSNARE1, U2AF2, MDH2, DNAJC27-AS1, PSMC1, STT3A, PSPH, SNORA57,
ASB3, ZNHIT2, EHD1, MRPL3, CDC73, SAR1A, GPATCH3, CYB5B, COX7B, SMC5, USP15, SECISBP2L, PSMC2, PPCS, CIAO1, AAGAB, NHP2, PCNP, EXOSC3, MGST3, XTBD1, SUMF1, GANAB, TIMM10, SREK1,
HADHB, SMAD6, GEMIN4, ADPRH, ZNF337, RSL24D1, RNF121, TMTC3, INTS1, ARL5B, EIF3A, YJU2, COG7, CENPV, RPIA, RPS8, FAHD1, ALKBH5, THAP2, ZNF226, NELFB, ZFP14, SURF6, HNRNPD, ITGB1BP1,
NUF2, NOXA1, DYNLT2, AQR, ELAC2, NDUFS3, ADPGK, ELMOD3, MRPS16, SF1, MMS22L, ARSK, ZNF26, RANBP2, GTF2H3, CEP95, ALG14, SLC38A10, DNAJC2, CD2AP, XRN1, H2BC18, MTMR14, PURA, MRPS35,
ERP29, DBF4B, CRCP, TBCCD1, RAB33B, MIR22HG, DGUOK, ATP5F1B, TBC1D5, SCAND2P, DPH7, BFAR, DGAT1, ISY1-RAB43, SCAMP3, SRP19, H2BC4, SEC62, ZCCHC4, ZNF512B, RPP38, KCTD10, POR, CASC3, MTRF1L,
PSMC3IP, PPWD1, SUPT4H1, CARS1, EIF2AK2, DCAF11, NFE2L1, CSNK1G1, EIF3M, RPL36A, NDC1, MICU2, ESCO2, TMEM79, PSENEN, CGGBP1, CHCHD5, TMEM179B, UTP3, ZNF286B, MRPL27, B3GALT4, SNRNP70, NDUFS1, KAT5,
EID2, XRCC5, SEC61A1, ZNF292, CNOT8, CCDC122, MCTS1, SAR1B, BMS1P4, SHC1, TTC32, ZNF566, RPL18, RABIF, STRIP1, FASTKD5, SUGP1, SNHG12, ENO4, POLG, TMEM115, NUBP2, ZNF8, HSPE1-MOB4, VTA1,
ATP5F1C, CALM2, TFIP11, ZNF527, TRAPPC6B, ALG10B, RGS5, CRTC2, NTHL1, GRWD1, PIGN, PSMD5, CCNG2, MIS18BP1, NBPF1, IRF2BPL, CYCS, SMYD5, RPS20, DNAJB11, ZBED11, TRNP1, PRKAB1, KLF7, BLOC1S1,
BRF2, ACADSB, GPR19, MRPS11, PUF60, NUFIP1, NOL9, FARSB, COA8, KRR1, PEX14, ETFA, SEC23B, HADHA, TYW3, RNF216, ZNF691, DCTN2, ZNF805, JPT1, H1-10, SRFBP1, UBE2Z, ZNHIT3, TTI2,
PPP1CC, SKIC8, EXOSC2, BCHE, NUP205, XPC, FBH1, DRC3, UBA2, IDH3B, RBM14, CWC25, ARF4, NMRAL1, G6PD, ZNF221, H2BC3, TSFM, PPP1R35, ID2, FUNDC1, HSPA13, MRPL24, FADS1, LSM3,
COX5A, SEPTIN2, ZNF252P, EMC1, BIRC6, ZNF200, ZNF341, ABCC10, ALS2, NSA2, CAPN7, ULK2, RPLP0, COMMD2, FBXO22, POLR3C, UTP6, SPCS2, CIAPIN1, LUC7L, ILK, ZNF830, COX7A2, PLK2, PRDM4,
GATAD2A, BTBD10, UPF3A, POLA2, NFYC, COPB2, YIPF3, TMEM59, SIRT2, LIN7C, CTNNB1, MTERF4, PUS1, WDR81, LEO1, VTRNA1-2, RHOT2, TRAPPC1, POLR3G, EED, TRIM28, PSMA4, RPS29, SNAPC3, TFB2M,
NBN, DDX1, DCAF16, MRPL43, GINS1, FRA10AC1, TOR1A, RECQL5, SLC39A3, TRIP4, CYTH2
